Organism: Homo sapiens
Source: Harmonizome dataset Pathway Commons Protein-Protein Interactions
Set type: interacting protein
Association: protein-protein associations from low-throughput or high-throughput protein-protein interaction data
Measurement: association by data aggregation

Genes (11):
BCAN, BGN, CSPG4, CSPG5, DCN, HCK, LYN, NCAN, RRAGD, UBC, VCAN

Gene set: CHST15
carbohydrate (N-acetylgalactosamine 4-sulfate 6-O) sulfotransferase 15. Chondroitin sulfate (CS) is a glycosaminoglycan which is an important structural component of the extracellular matrix and which links to proteins to form proteoglycans. Chondroitin sulfate E (CS-E) is an isomer of chondroitin sulfate in which the C-4 and C-6 hydroxyl groups are sulfated. This gene encodes a type II transmembrane glycoprotein that acts as a sulfotransferase to transfer sulfate to the C-6 hydroxal group of chondroitin sulfate. This gene has also been identified as being co-expressed with RAG1 in B-cells and as potentially acting as a B-cell surface signaling receptor. Alternative splicing results in multiple transcript variants encoding distinct isoforms. [provided by RefSeq, Jul 2012] (NCBI Entrez Gene Database, 51363)
Link: http://www.ncbi.nlm.nih.gov/gene/51363
